Transcription factor: MNT (MAX network transcriptional repressor)
Species: Homo sapiens
Database: ChEA3 tissue library, other lower GI
Content: genes co-expressed with the factor in samples of this tissue

Co-expressed genes (300):
ZNRF1, RPL18, BANF1, RRAS, MAP2K7, OSBPL5, GABARAP, HARS1, RFXANK, PPIE, MRPL4, TRIP6, GPR137, AKT1S1, TRIOBP, RPS15, HSPB1, NME2, PGP, EEF1D, URM1, PA2G4, KDELR1, SEC11A, MED25,
G6PC3, DDA1, RTL8A, MOB3A, PRAF2, MAP1S, SLC25A6, PRR14, LDOC1, PIN1, ZBTB45, WBP1, NRSN2, OTUB1, NFIC, DLGAP4, DRAP1, ANKRD13B, RPL36, DNAJB12, MYG1, ABHD14B, JMJD4, TMED9, PIAS4,
PLOD3, RBM42, WDR45, SF3B4, RTL8C, RPS28, ANKRD65, MRPS21, ARHGAP1, RNH1, RND2, C12orf57, NDUFS7, HCFC1R1, UBXN1, HSD17B10, RPS21, ESS2, DCAKD, ISG15, NUBP2, RPL36AL, NBDY, KXD1, S100A13,
TIMM13, RASD1, IFITM2, TELO2, RAB13, POLR2F, SSU72, TMEM256-PLSCR3, NDUFS6, RNASEH2C, NOC2L, SORBS3, COX6C, PHPT1, ATP6V1F, UQCRH, TMEM79, CCDC97, ITPA, S1PR2, POLR2L, CCDC137, SEC61B, DNAJC4, DPM2,
ANKRD19P, RNF25, SNRPA, PLTP, VKORC1, APOBEC3C, BAD, PFDN5, WHR1, SIVA1, ZNF428, SF3A2, NDUFB2, PPDPF, RPL19, RPS19, SCNM1, CTDNEP1, METTL26, TMUB2, PSMB6, DCTN3, CRTC1, SLC35F6, PDAP1,
COX8A, SAP30BP, ECSIT, SNAPC2, SSR4, WBP4, TRAPPC1, TCEAL3, BCKDK, NDUFB10, ORAI3, RPS29, SSR2, UQCC2, PRPF31, VPS28, BORCS8, NUDT16L1, ZNF385A, RPS14, SLC25A11, NDUFAF3, LMF1, FAU, THAP3,
RPL29, BTF3, RPL37, TMEM18, RILPL2, IFI27L2, NDUFAF8, S100A16, PQBP1, KMT5C, TMEM9, KRTCAP2, CHCHD10, NHP2, MRPL37, RHOG, TXN2, ARFRP1, PPIH, RFX1, DDAH2, IFITM3, ELOF1, GET3, EIF3G,
WDR83OS, UBA52, RPS17, CDR2L, SNRPB, YIF1A, POLD4, NDUFA12, COPS9, PSMD11, PDE4A, SH3BGRL3, NDUFB9, SNHG32, CCS, XYLT2, YIPF3, STUB1, TADA3, RPLP2, RPS15A, SNRPD2, HM13, ARF5, USE1,
MRPL51, REX1BD, RNASEK, SELENOM, TCF25, AP2S1, NABP2, ASB6, PLCD3, NPRL3, ADRM1, CIDECP1, PARK7, FAM32A, RELA, RTF1, PRKACA, NUTF2, SPAG7, RPL18A, AC012314.1, AC012314.2, AC012314.3, AC012314.4, AC012314.5,
AC012314.6, XRCC1, UQCR11, PEMT, PKN1, MRPL36, RAB24, AKR1B1, COPE, ZNHIT1, RPS10, HOMER3, NKIRAS2, NKX6-2, NME3, TRMT1, RIPOR1, CD99, NDUFA11, ELOB, ARL2, SELENOW, DNAJC30, SUGP1, MTX1,
NDUFB7, CTC-260F20.3, MRPL34, COX7A1, TMEM258, NELFA, APRT, CUTA, PODNL1, TECR, FAAP20, RPS9, HIGD2A, PPP1R14A, IFITM1, PLEKHH3, ATP5MF, RABAC1, COPS6, RBP1, ZCCHC17, TIMM44, AP2A1, POLR2E, HGH1,
RPS13, LAMTOR1, B4GALT7, PSME1, SNRPB2, CSNK2B, FKBP11, MRTO4, SLC27A1, RILPL1, PPP5C, PSMD9, ANAPC11, AARSD1, RPS5, PNKP, TOMM7, MRPS18B, NAGK, BEX3, LY6E, NCDN, PSMB3, CREB3, MRPS24
